MYRF (myelin regulatory factor)
Homo sapiens, ChEA3 tissue library, pancreas

Content: genes co-expressed with the factor in samples of this tissue

Co-expressed genes (300):
NBEAL2, RIPK3, KLK11, ARHGEF16, CARNS1, EPS8L3, NOXA1, GAK, SRC, ANO8, CACNB3, ARRDC1, MROH1, STXBP2, DGKQ, RNPEPL1, INAVA, MST1R, EPHA1, CARD10, LPAR2, RP11-640B6.1, CDHR2, TMC5, LAD1,
PACS2, TJP3, TRPM4, LLGL2, LPCAT4, PRSS22, ESRP2, HDAC7, ARHGAP27, SEMA4G, SSH3, IQCE, LRCH4, FHIP2B, SH2D3A, IDUA, CEP170B, HSH2D, ZMYND15, SGSM3, ENTPD2, ZBTB12BP, MIGA2, FA2H, POLM,
INF2, CICP14, ARRDC2, SLC44A4, SACK1E, TEKTIP1, TEAD3, STAT6, SPPL2B, GRAMD1A, TRIM11, GRK2, HGS, MROH3P, LZTS2, UBALD1, NRBP2, TMC4, CTDSP1, RABEP2, RECQL5, CYTH2, CLCF1, CAPN10, SIRT7,
FUT2, TCIRG1, DOCK6, RDH13, ELMO3, PDLIM7, CLK2, RING1, DGAT1, RASSF7, ABCC3, TMC6, ZFPM1, ARHGEF1, MTMR11, ZMIZ2, MLPH, C6orf132, ZNF513, TMEM63A, SFXN3, RNF31, ARHGAP8, DENND6B, PNPLA2,
TEPSIN, PILRB, CBLC, RASAL1, OSBPL7, ERBB3, CCDC120, MICALL2, ELF3, SLC26A9, PRR12, PICK1, CCDC57, NRADDP, PLD2, ANKMY1, ADAM15, NEIL1, THBS3, CREB3L1, EPS8L1, MED25, HDAC10, SIGIRR, PSD4,
SLC26A1, EPS8L2, ONECUT3, ADAM28, CNKSR1, RP11-274B21.3, RBBP8NL, PML, SCART1, SLC6A21P, ASL, FHIP1B, RNASET2, TECPR1, SHROOM1, MYO15B, WASH7P, CRACR2B, MNMIP1, ACIN1, SH3GLB2, RAB40C, MSLN, SPATA20, PRKD2,
ANGPTL8, PLXNB1, INSL3, SAMD10, SLC8B1, MC1R, ERN2, TMEM198B, MUC1, MTA1, KIFC2, SLC67A1, KMT2B, TRIP10, MNT, CABIN1, IL4R, SH2B1, AP1G2, PLEKHA7, MARK2, KLC4, TMPRSS3, MVP, LCAT,
CLASRP, MAFK, PPP1R16A, DNM2, FZR1, LIME1, CDH24, PLXNB2, RTKN, FUT6, EML3, SLC26A6, AGAP9, DTX2P1, RHBDF1, ACBD4, TMEM259, PLEKHN1, BCAR1, PHYKPL, SH3RF2, ATP13A1, UCKL1, CAPN15, CTC-250P20.2,
ZNF517, UBE2FP2, CNOT12, MZF1, ABCA7, PNKP, KCP, SLC12A9, MGRN1, ABCC10, SAP25, STK36, CC2D1A, MFSD12, ZNF276, TMPRSS4, DGLUCY, MAMDC4, PRSS8, CDC42BPG, CAPN5, FUT3, ZGPAT, RGL2, FCHSD1,
CPT1B, SEMA3B, RHBDF2, CGN, RP11-155N3.4, D2HGDH, TUBA3D, SH2D4A, TSC2, E4F1, ATP6V0CP1, PIGQ, RTEL1-TNFRSF6B, LMNTD2, CHKB, MAPK8IP3, OR6L2P, GRB7, ZBTB7B, TRAF4, AGAP5, GGA1, RNF207, GRTP1, SPDYE2B,
ZDHHC11, MGLL, SYMPK, SPDYE4, NUMA1, CALCOCO1, WDR90, PIK3C2B, NUTM2G, ABTB1, ZNF205, FSCN2, C9orf50, IRF7, ZNF692, PPIL2, TRAPPC14, SLC27A1, ENGASE, REXO1, DGKA, PLPP2, PLEKHM1P1, ANAPC2, CAPN8,
FASTK, PLA2G6, PLXNA3, INO80B, DTX2, DENND4B, HEXD, ARHGEF2, ERBB2, FHOD1, SETDB1, KLK4, ZBTB7A, ZSWIM4, MYL5, SLC29A2, FBLIM1, CARD14, IRF3, SDCBP2, CEP131, VPS9D1, CARD11, CPSF1, NFKB2
